# Fenhexamid

Organism: Homo sapiens
Source: DSigDB
Evidence: PubChem bioassay activity

Targets (5):
- ESR1 (estrogen receptor 1): Potency 27.306 uM; Potency 38.8952 uM; Ratio Potency (uM) 54.9544 uM; Potency 61.6448 uM
- NFE2L2 (NFE2 like bZIP transcription factor 2): Ratio Potency (uM) 23.4203 uM; Potency 30.6379 uM
- NR1I2 (nuclear receptor subfamily 1 group I member 2): Potency 50.1187 uM
- NR3C1 (nuclear receptor subfamily 3 group C member 1)
- AR (androgen receptor): Ratio Potency (uM) 37.4309 uM; Potency 43.6412 uM; AR Potency (uM) 68.5896 uM
